Organism: Mus musculus
Source: miEAA, GO Annotations indirect mature

microRNAs (10):
mmu-miR-489-3p, mmu-miR-673-5p, mmu-miR-878-3p, mmu-miR-181b-5p, mmu-miR-101c, mmu-miR-697, mmu-miR-425-5p, mmu-miR-667-3p, mmu-miR-139-5p, mmu-miR-466f-3p

microRNA set: proton motive force-driven ATP synthesis (GO:0015986)
